Relations of Homo sapiens SULT2B1 in curated interaction databases, through Pathway Commons

SULT2B1 interacts with ACYP2 (IntAct/BioGRID) [PMID 25416956]; AGPAT1 (BioGRID) [PMID 33961781]; BPHL (BioGRID) [PMID 33961781]; C18orf21 (BioGRID) [PMID 33961781]; C1orf35 (BioGRID) [PMID 33961781]; CCNC (BioGRID) [PMID 33961781]; CCR1 (BioGRID) [PMID 33961781]; CDK15 (IntAct/BioGRID) [PMID 28514442, 33961781]; CERS3 (BioGRID) [PMID 33961781]; DDIT4L (IntAct/BioGRID) [PMID 32296183]; DDX19B (IntAct/BioGRID) [PMID 26186194, 28514442]; FCF1 (IntAct/BioGRID) [PMID 28514442, 33961781]; FLACC1 (IntAct/BioGRID/HPRD) [PMID 16189514, 19060904, 21516116, 25416956, 25910212, 32296183]; FNDC5 (BioGRID) [PMID 33961781]; GABPA (BioGRID) [PMID 33961781]; GMCL1 (IntAct/BioGRID) [PMID 26186194, 28514442, 33961781]; GOT1 (BioGRID) [PMID 33961781]; GUCY1A1 (BioGRID) [PMID 33961781]; HCN1 (BioGRID) [PMID 33961781]; HEXA (BioGRID) [PMID 35831314]; KLHL11 (BioGRID) [PMID 33961781]; KLHL8 (IntAct/BioGRID) [PMID 32296183]; MBNL1 (BioGRID) [PMID 33961781]; MOCS3 (BioGRID) [PMID 35831314]; NMT1 (BioGRID) [PMID 35831314].
SULT2B1 interacts with NSUN2 (BioGRID) [PMID 35831314]; NUDT5 (BioGRID) [PMID 35831314]; OR2A4 (BioGRID) [PMID 33961781]; P2RX6 (BioGRID) [PMID 33961781]; PHF11 (BioGRID) [PMID 33961781]; PIGT (BioGRID) [PMID 33961781]; PINK1 (BioGRID) [PMID 33961781]; PLCB3 (BioGRID) [PMID 35831314]; PPP2R2B (BioGRID) [PMID 33961781]; PRICKLE3 (IntAct/BioGRID) [PMID 25416956]; REL (IntAct/BioGRID) [PMID 32296183]; RIPPLY3 (BioGRID) [PMID 33961781]; RNF115 (BioGRID) [PMID 33961781]; SLC25A6 (BioGRID) [PMID 33961781]; SRP72 (IntAct/BioGRID) [PMID 32296183]; SRRT (BioGRID) [PMID 33961781]; SSB (BioGRID) [PMID 35831314]; SSBP2 (BioGRID) [PMID 33961781]; SSUH2 (BioGRID) [PMID 33961781]; ST6GALNAC6 (BioGRID) [PMID 33961781]; STK11 (BioGRID) [PMID 33961781]; STX17 (BioGRID) [PMID 33961781]; SULT1A1 (IntAct/BioGRID) [PMID 25416956, 25910212, 31515488, 33961781]; SULT1A2 (BioGRID) [PMID 33961781]; SULT1A3 (BioGRID) [PMID 33961781].
SULT2B1 interacts with SULT1A4 (BioGRID) [PMID 33961781]; SULT1B1 (IntAct/BioGRID) [PMID 25416956, 25910212, 32296183]; SULT1C2 (BioGRID) [PMID 33961781]; SULT1C3 (IntAct/BioGRID) [PMID 32296183]; SULT1E1 (IntAct/BioGRID/HPRD) [PMID 16189514]; SULT4A1 (BioGRID) [PMID 33961781]; TBC1D22B (IntAct/BioGRID) [PMID 28514442, 33961781]; TLN1 (BioGRID) [PMID 35831314]; UPK1A (BioGRID) [PMID 33961781]; ZC3HC1 (BioGRID) [PMID 33961781]; ZNF497 (IntAct/BioGRID) [PMID 32296183].